Organism: Homo sapiens
Source: Enrichr library Rare Diseases AutoRIF Gene Lists
Set type: genes associated with a disease
Resource: https://amp.pharm.mssm.edu/geneshot/

Genes (248):
CCND3, MYC, UBC, CASP8, FH, NPM3, CD99, HGF, PTER, SMARCB1, HMGA1, FGFR1, CARD10, PDGFB, FES, IGFBP7, MKI67, LDLR, STAT6, RALBP1, GRIA2, PIK3CA, NES, ETV6, REN,
CD68, CKAP4, MLANA, CTNNB1, CD14, NRAS, EWSR1, MMP12, ATF1, MSH2, JAZF1, CDKN1A, CHIA, BCL2, SUZ12, MVD, EMILIN2, CREB1, CFH, EED, AFP, EZH2, POR, CD1A, SSX1,
SOX2, CD74, ACTA2, COL1A2, PTGS2, TGFB1, IGF1R, FIP1L1, MTOR, GPR65, TLE1, PTK2B, BID, TPM3, SOX10, BCR, SST, HMGA2, FGF8, CCR7, TNF, NGFR, EPCAM, CCS, EFS,
KRAS, TFE3, NR4A3, MDM2, MMP1, SAFB2, CTTNBP2, PDCD1, STS, KATNIP, MIA, CNBP, CEL, TP53, EML4, NUCLEOLIN, MARS1, SRC, ADM, HP, STAT5A, TLE5, MSH3, CCN2, ERG,
HIF1A, STARD9, NAB2, TPM4, NMU, ALPP, ADAR, COL6A3, KCNJ10, BCAM, SRI, ADARB1, AKT1, STAT3, NGF, KDM6A, SLN, CD34, MSN, OMD, PTS, VCAN, SATB2, TERT, AGA,
HPCA, CTAG1B, CDKN2C, THBS1, PTEN, C3, ZFYVE9, ERBB2, RACK1, PALM, KMT2D, S100B, CLDN1, TGFBR2, WT1, ADA, EIF4E, INHA, CHRNB2, CCR6, COL1A1, CASP3, NODAL, PDGFRA, BAD,
LSP1, FGFR4, FOXN1, CD44, APC, MAD2L1, UCHL1, EIF4EBP1, DCD, CDKN2B, SSX2, KRT20, USP6, CAST, PCNA, CASP7, FBN1, CXCR4, LMNA, PDGFRB, OSCAR, SERPINH1, FGF1, KIT, EGFR,
CREB3L2, MUC4, NME1, MSC, PDF, APOD, SS18, MOS, WRN, CD163, POLE, MEOX1, ZEB1, ERBB4, SDC1, ARG2, NTRK3, PAX7, PDGFD, PRKCA, SLK, PAX3, AURKA, BAX, LAT,
NMS, ACAP2, TGFBR3, ARG1, FUS, CDKN2A, MITF, FGFR3, RB1, STRADA, SCYL1, FGF2, DDIT3, TP63, ARC, CD209, FLI1, OGA, NTRK1, TWIST1, PGP, POSTN, COL3A1, FGF9, BRAF,
S100A6, CTTNBP2NL, THRAP3, GAN, STRAP, CASP6, INSR, GPI, RHO, MSH6, PDPN, RIPK3, CTHRC1, TTF1, PURA, GCA, ALK, MIB1, HRC, CDH11, CDK4, ABO, MCC

Gene set: Bednar's tumor
